Gene set: WP_7Q11_23_COPY_NUMBER_VARIATION_SYNDROME
Species: Homo sapiens
Database: MSigDB 2026.2.Hs, WikiPathways
Description: 7q11 23 copy number variation syndrome
Exact source: WP4932

Members (107):
TSG101, PRKG1, MT-ATP8, TBL2, HDAC2, ATP5F1E, PKLR, GRIP1, USF1, H2AX, ATF4, ABHD11, BECN1, BCL7B, UBE2E3, BAZ1B, CLASP1, MT-ATP6, CLDN4, MYBBP1A, SNAP25, ATP5MC3, RB1, FBN1, SF3B1,
MYO1C, HSPA2, EIF2A, VPS37D, MYC, LIMK1, GAPDH, DLD, CLTC, GTF2I, RFC2, GTF2IRD1, RFC5, MAPK3, VPS37B, HOXC8, FAS, VPS9D1, ATP5F1B, OGDH, MIR4284, ELN-AS1, VPS37C, BTK, MLXIPL,
STX1A, ERCC6, CLDN5, ATP5PO, EIF2AK3, ULK1, CLDN3, CLDN1, DDX21, FBLN2, ATPAF2, UBIAD1, BRD4, EIF4H, UBE2L6, FZD9, VAMP2, ACACA, VPS37A, GRB2, MIR590, CTNNB1, FBLN5, CLIP2, DLST,
CFL1, MVB12A, HDAC3, ATP5MC2, ELN, ATP5F1D, UBE2E1, DEK, WNT2, BUD23, FKBP6, TMEM270, CHTF18, VPS28, DNAJC30, SQSTM1, ATP5MC1, HMGA1, PCNA, LAT2, NRG1, CLASP2, ATP5PB, TRIM50, METTL27,
SMARCA5, CDKN1C, NUP62, HDAC6, ATPAF1, ACACB, ATP5F1A
